glutamate-tRNA(Gln) ligase activity
Bos taurus, Gene Ontology annotations

Catalysis of the reaction: tRNA(Glx) + L-glutamate + ATP = glutamyl-tRNA(Glx) + diphosphate + AMP.

Identifier: GO:0050561
Synonyms: glutamate-tRNAGln ligase activity
Parent terms: is a aminoacyl-tRNA ligase activity
Aspect: molecular function
Evidence codes: IEA electronic annotation

Genes annotated directly (1):
- EARS2 (glutamyl-tRNA synthetase 2, mitochondrial): enables, IEA
